adrenomedullin receptor signaling pathway (GO:1990410)
Mus musculus, miEAA, GO Annotations indirect mature

microRNAs (7):
mmu-miR-1952, mmu-miR-3103-3p, mmu-miR-329-3p, mmu-miR-3473c, mmu-miR-362-3p, mmu-miR-466i-3p, mmu-miR-692
